Erk5 MAPK signaling pathway
Homo sapiens, Rat Genome Database Pathway Ontology annotations

The Erk5 pathway, also known as the big MAP kinase, is activated by various stresses but not by inflammatory cytokines. In HeLa and PC12 cells, the pathway can be activated by growth factors.

Identifier: PW:0000603
Parent terms: is a mitogen activated protein kinase signaling pathway
Child terms with annotated genes: altered Erk5 MAPK signaling pathway (2)
Evidence codes: ISO sequence orthology; TAS traceable author statement

Genes annotated directly (6):
- MAP3K3 (mitogen-activated protein kinase kinase kinase 3): TAS PMID:16376520
- SH2D2A (SH2 domain containing 2A): TAS PMID:16376520
- WNK1 (WNK lysine deficient protein kinase 1): TAS PMID:16376520
- MAPK7 (mitogen-activated protein kinase 7): TAS PMID:16376520; ISO PMID:11782488
- MAP2K5 (mitogen-activated protein kinase kinase 5): TAS PMID:16376520; ISO PMID:15631999
- MAP3K2 (mitogen-activated protein kinase kinase kinase 2): TAS PMID:16376520
